Organism: Schizosaccharomyces pombe
Source: Gene Ontology annotations
Aspect: biological process
Evidence codes: IBA biological aspect of ancestor

Genes annotated directly (3):
- SPOM_SPAC869.03C (urea transporter): involved in, IBA
- SPOM_SPBPB8B6.02C (urea transporter): involved in, IBA
- SPOM_SPBC23G7.13C (urea transporter): involved in, IBA

GO term: putrescine transport
The directed movement of putrescine into, out of or within a cell, or between cells, by means of some agent such as a transporter or pore. Putrescine is 1,4-diaminobutane, the polyamine formed by decarboxylation of ornithine and the metabolic precursor of spermidine and spermine.
Identifier: GO:0015847
Parent terms: is a polyamine transport
